Organism: Mus musculus
Source: miEAA, GO Annotations indirect mature

microRNAs (30):
mmu-miR-302b-3p, mmu-miR-3470b, mmu-miR-3110-5p, mmu-miR-1981-5p, mmu-miR-466i-5p, mmu-miR-710, mmu-miR-125b-2-3p, mmu-miR-3087-3p, mmu-miR-878-5p, mmu-miR-1958, mmu-miR-302a-3p, mmu-miR-466d-5p, mmu-miR-344c-3p, mmu-miR-150-5p, mmu-miR-1971, mmu-miR-509-5p, mmu-miR-295-3p, mmu-miR-344-3p, mmu-miR-466l-5p, mmu-miR-302d-3p, mmu-miR-466k, mmu-miR-7b-5p, mmu-miR-291a-3p, mmu-miR-5125, mmu-miR-105,
mmu-miR-1927, mmu-miR-3471, mmu-miR-5127, mmu-miR-145a-5p, mmu-miR-294-3p

microRNA set: synaptic transmission involved in micturition (GO:0060084)
